Relations of Homo sapiens TKT in curated interaction databases, through Pathway Commons

TKT interacts with AAR2 (BioGRID) [PMID 28515276]; AASDH (IntAct/BioGRID) [PMID 28514442]; ABHD14B (BioGRID) [PMID 26344197]; ACAA2 (BioGRID) [PMID 26344197]; ACE2 (BioGRID) [PMID 36057605]; ACP1 (BioGRID) [PMID 26344197]; ACTR6 (IntAct) [PMID 17353931]; ADH5 (BioGRID) [PMID 35831314]; AGR2 (BioGRID) [PMID 30575818, 31436131]; AHCYL1 (BioGRID) [PMID 22939629]; AK2 (BioGRID) [PMID 26344197]; AKR1A1 (BioGRID) [PMID 26344197]; AKR1B1 (BioGRID) [PMID 26344197]; AKR1B15 (BioGRID) [PMID 26344197]; AKR1C2 (BioGRID) [PMID 26344197]; AKTIP (BioGRID) [PMID 27512140]; ALDH4A1 (BioGRID) [PMID 26344197]; ALDOA (BioGRID) [PMID 26344197]; ANP32A (BioGRID) [PMID 24981860]; ANP32B (BioGRID) [PMID 24981860]; ANXA5 (BioGRID) [PMID 24981860]; ANXA7 (BioGRID) [PMID 26344197]; AR (BioGRID) [PMID 32814769, 35785414]; ARHGAP24 (BioGRID) [PMID 36168627]; ASS1 (BioGRID) [PMID 26344197].
TKT interacts with ATF1 (BioGRID) [PMID 25192599]; ATG2B (IntAct/BioGRID) [PMID 28514442, 33961781]; ATG5 (IntAct/BioGRID) [PMID 20562859]; ATP1A1 (BioGRID) [PMID 35681168]; ATP5IF1 (BioGRID) [PMID 24981860]; ATXN3 (BioGRID) [PMID 30455355]; BAP1 (BioGRID) [PMID 35446349]; BASP1 (BioGRID) [PMID 24981860]; BCAR1 (IntAct) [PMID 28007913]; BCOR (BioGRID) [PMID 26687479]; BGLT3 (BioGRID) [PMID 32347575]; BIRC3 (BioGRID) [PMID 30948266]; BMI1 (IntAct) [PMID 34316702]; BRCA1 (BioGRID) [PMID 26831064]; BRD4 (BioGRID) [PMID 32416067, 35987950]; C11orf54 (BioGRID) [PMID 26344197]; C5orf34 (IntAct/BioGRID) [PMID 28514442]; CALM1 (BioGRID) [PMID 24981860]; CALM2 (BioGRID) [PMID 24981860]; CALM3 (BioGRID) [PMID 24981860]; CALR (BioGRID) [PMID 24981860, 26344197]; CALU (BioGRID) [PMID 26344197]; CAMK2B (IntAct/BioGRID) [PMID 28514442, 33961781]; CAPG (BioGRID) [PMID 26344197]; CCNF (BioGRID) [PMID 33729478, 36114006].
TKT interacts with CD274 (BioGRID) [PMID 32941674]; CD81 (IntAct) [PMID 32900848]; CDC34 (BioGRID) [PMID 29564676]; CDK2 (BioGRID) [PMID 21319273]; CDK5RAP2 (BioGRID) [PMID 29162697]; CFL1 (BioGRID) [PMID 26344197]; CFTR (IntAct/BioGRID) [PMID 26618866, 29924966, 36012204]; CHMP4C (BioGRID) [PMID 31586073]; CKB (BioGRID) [PMID 24981860]; COQ2 (IntAct/BioGRID) [PMID 29128334]; COTL1 (BioGRID) [PMID 26344197]; COX17 (BioGRID) [PMID 26344197]; CUL3 (BioGRID) [PMID 21145461]; CYB5R3 (BioGRID) [PMID 31536960]; CYLD (BioGRID) [PMID 31067453]; DAZAP1 (BioGRID) [PMID 26344197]; DDA1 (BioGRID) [PMID 37689310]; DDX39B (BioGRID) [PMID 24981860]; DMWD (IntAct/BioGRID) [PMID 28514442, 33961781]; DNM1L (IntAct/BioGRID) [PMID 29128334]; DPP9 (IntAct/BioGRID) [PMID 28514442]; DSTN (BioGRID) [PMID 31536960]; DUT (BioGRID) [PMID 26344197]; DYNC1LI1 (BioGRID) [PMID 22939629]; EFTUD2 (BioGRID) [PMID 28515276].
TKT interacts with EIF1B (IntAct) [PMID 17353931]; EIF2AK4 (IntAct/BioGRID) [PMID 28514442, 33961781]; EIF6 (BioGRID) [PMID 24981860]; EMC1 (BioGRID) [PMID 27342126]; EML4 (IntAct/BioGRID) [PMID 28514442]; ENO1 (BioGRID) [PMID 26344197, 31536960]; ENO2 (BioGRID) [PMID 26344197]; ENO3 (BioGRID) [PMID 26344197]; EP300 (BioGRID) [PMID 30110629]; ESD (BioGRID) [PMID 26344197]; EXOSC9 (IntAct/BioGRID) [PMID 26496610]; EYA1 (BioGRID) [PMID 28675297]; EZH2 (BioGRID) [PMID 36517590]; EZR (BioGRID) [PMID 26344197]; FABP3 (BioGRID) [PMID 31536960]; FABP5 (BioGRID) [PMID 26344197]; FABP7 (BioGRID) [PMID 26344197]; FBXO11 (IntAct) [PMID 17353931]; FBXO6 (BioGRID) [PMID 22268729]; FBXO7 (BioGRID) [PMID 35182481]; FGD5 (BioGRID) [PMID 33762435]; FH (BioGRID) [PMID 26344197]; FIGNL1 (IntAct/BioGRID) [PMID 28514442]; FKBP3 (BioGRID) [PMID 24981860]; FKBP7 (BioGRID) [PMID 26344197].
TKT interacts with FMR1 (IntAct) [PMID 32525608]; FN1 (IntAct/BioGRID) [PMID 19738201]; FOXC1 (BioGRID) [PMID 34551306]; FSCN1 (BioGRID) [PMID 26344197]; FTSJ1 (IntAct) [PMID 17353931]; FUS (BioGRID) [PMID 25192599]; GABARAPL2 (IntAct) [PMID 17353931]; GAPDH (BioGRID) [PMID 26344197]; GH1 (IntAct) [PMID 17353931]; GLO1 (BioGRID) [PMID 26344197]; GLOD4 (BioGRID) [PMID 26344197]; GLRX (BioGRID) [PMID 26344197]; GOLGA4 (IntAct/BioGRID) [PMID 28514442]; GOT2 (BioGRID) [PMID 35831314]; GPI (BioGRID) [PMID 26344197]; GPX4 (BioGRID) [PMID 26344197]; GREB1 (IntAct/BioGRID) [PMID 28514442, 33961781]; GSTP1 (BioGRID) [PMID 31536960]; H2AC4 (BioGRID) [PMID 27248496]; H2AC8 (BioGRID) [PMID 27248496]; H2AX (IntAct/BioGRID) [PMID 20000738]; H4C1 (BioGRID) [PMID 27248496]; H4C11 (BioGRID) [PMID 27248496]; H4C12 (BioGRID) [PMID 27248496]; H4C13 (BioGRID) [PMID 27248496].
TKT interacts with H4C14 (BioGRID) [PMID 27248496]; H4C15 (BioGRID) [PMID 27248496]; H4C16 (BioGRID) [PMID 27248496]; H4C2 (BioGRID) [PMID 27248496]; H4C3 (BioGRID) [PMID 27248496]; H4C4 (BioGRID) [PMID 27248496]; H4C5 (BioGRID) [PMID 27248496]; H4C6 (BioGRID) [PMID 27248496]; H4C8 (BioGRID) [PMID 27248496]; H4C9 (BioGRID) [PMID 27248496]; HAPSTR1 (BioGRID) [PMID 33660365]; HDAC5 (BioGRID) [PMID 21081666]; HDAC6 (BioGRID) [PMID 35676659]; HDLBP (BioGRID) [PMID 36244648]; HINT1 (BioGRID) [PMID 26344197]; HLA-B (IntAct) [PMID 17353931]; HMGN1 (BioGRID) [PMID 24981860]; HNRNPH1 (BioGRID) [PMID 26760575]; HPS3 (BioGRID) [PMID 33961781]; HSD17B10 (BioGRID) [PMID 26344197]; HSP90B1 (BioGRID) [PMID 24981860]; HSPA4L (BioGRID) [PMID 26344197]; HSPA9 (BioGRID) [PMID 26344197]; HSPB1 (BioGRID) [PMID 26344197]; HSPE1 (BioGRID) [PMID 26344197].
TKT interacts with HTT (IntAct/BioGRID) [PMID 28514442]; IDH1 (BioGRID) [PMID 26344197]; IFI16 (BioGRID) [PMID 25693804]; IGBP1 (BioGRID) [PMID 22939629]; IKBKE (IntAct) [PMID 17353931]; INTS6 (BioGRID) [PMID 33961781]; ISG15 (BioGRID) [PMID 16009940, 33024031]; ITGB1BP2 (IntAct/BioGRID) [PMID 23414517]; ITPA (BioGRID) [PMID 26344197]; JUN (IntAct) [PMID 25609649]; KATNIP (IntAct) [PMID 26714646]; KCTD10 (BioGRID) [PMID 31280863]; KCTD9 (BioGRID) [PMID 36055981]; KDM5C (IntAct/BioGRID) [PMID 28514442]; KHNYN (IntAct/BioGRID) [PMID 28514442, 33961781]; LAP3 (BioGRID) [PMID 26344197]; LCMT2 (IntAct/BioGRID) [PMID 28514442, 33961781]; LDHA (BioGRID) [PMID 26344197]; LDHAL6B (BioGRID) [PMID 26344197]; LDHB (BioGRID) [PMID 26344197]; LGALS3 (BioGRID) [PMID 31536960]; LINC01554 (BioGRID) [PMID 30809309]; LOXL2 (BioGRID) [PMID 31409639]; LRRK2 (IntAct/BioGRID) [PMID 31046837]; LYPLA2 (BioGRID) [PMID 26344197].
TKT interacts with MAP1B (BioGRID) [PMID 35777956]; MAP2K2 (IntAct/BioGRID) [PMID 32707033]; MAP3K13 (BioGRID) [PMID 31186535]; MAP3K7 (IntAct/BioGRID) [PMID 32707033]; MAPK8 (IntAct/BioGRID) [PMID 25852190, 32707033]; MAPT (IntAct) [PMID 32812023, 35063084]; MARCKS (BioGRID) [PMID 24981860]; MCC (IntAct) [PMID 17353931]; MCM2 (BioGRID) [PMID 25963833]; MED17 (IntAct/BioGRID) [PMID 28514442, 33961781]; MED20 (IntAct/BioGRID) [PMID 28514442]; MIF (BioGRID) [PMID 24981860, 26344197]; MOCOS (IntAct/BioGRID) [PMID 28514442]; MSN (BioGRID) [PMID 26344197]; MYC (IntAct/BioGRID) [PMID 21150319, 29467282, 36424410]; MYLK (IntAct/BioGRID) [PMID 32707033]; MYLK4 (IntAct/BioGRID) [PMID 32707033]; MYOC (BioGRID/HPRD) [PMID 16289162]; NAA40 (BioGRID) [PMID 33916271]; NACA (BioGRID) [PMID 24981860]; NANS (BioGRID) [PMID 26344197]; NDN (IntAct/BioGRID) [PMID 32529326]; NDUFAF3 (BioGRID) [PMID 31536960]; NEDD4 (IntAct/BioGRID) [PMID 24981860]; NEDD8 (BioGRID) [PMID 26344197].
TKT interacts with NEK7 (IntAct/BioGRID) [PMID 32707033]; NHLRC2 (BioGRID) [PMID 30397336, 31594818]; NINL (BioGRID) [PMID 26485645]; NME2 (BioGRID) [PMID 26344197]; NR2C2 (BioGRID) [PMID 30463901]; NTRK1 (BioGRID) [PMID 25921289]; OR2C1 (BioGRID) [PMID 24981860]; P4HB (BioGRID) [PMID 26344197]; PAICS (BioGRID) [PMID 26344197]; PARK7 (BioGRID) [PMID 24981860]; PCBP1 (BioGRID) [PMID 26344197]; PCDH7 (BioGRID) [PMID 36762613]; PCMT1 (BioGRID) [PMID 26344197]; PDCD6 (BioGRID) [PMID 26344197]; PDCD6IP (BioGRID) [PMID 26344197, 35831314]; PDIA3 (BioGRID) [PMID 24981860]; PDIA4 (BioGRID) [PMID 24981860]; PEBP1 (BioGRID) [PMID 24981860]; PFN1 (BioGRID) [PMID 24981860]; PGAM1 (BioGRID) [PMID 24981860]; PGK1 (BioGRID) [PMID 24981860, 26344197]; PGM2 (BioGRID) [PMID 26344197]; PHOSPHO1 (IntAct/BioGRID) [PMID 28330616]; PIH1D1 (BioGRID) [PMID 28515276]; PIK3C2A (BioGRID) [PMID 20562859].
TKT interacts with PINK1 (BioGRID) [PMID 31300519]; PIR (BioGRID) [PMID 26344197]; PITPNB (BioGRID) [PMID 26344197]; PKM (BioGRID) [PMID 22939629]; PLEC (IntAct/BioGRID) [PMID 28514442]; PLEKHA4 (BioGRID) [PMID 31091453]; PLS3 (BioGRID) [PMID 26344197]; PMP2 (BioGRID) [PMID 26344197]; POLA2 (IntAct/BioGRID) [PMID 28514442, 33961781]; POLR1G (BioGRID) [PMID 34079125]; POTEF (IntAct/BioGRID) [PMID 28514442, 33961781]; PPIB (BioGRID) [PMID 24981860]; PPME1 (BioGRID) [PMID 26499835]; PRDX1 (BioGRID) [PMID 22939629]; PRKCD (IntAct/BioGRID) [PMID 26496610]; PRKCSH (BioGRID) [PMID 24981860]; PRKCZ (IntAct/BioGRID) [PMID 32707033]; PRKD2 (IntAct/BioGRID) [PMID 32707033]; PRKN (IntAct/BioGRID) [PMID 25959826, 35256949]; PRMT1 (BioGRID) [PMID 34728620]; PSIP1 (BioGRID) [PMID 24981860]; PTGES3 (BioGRID) [PMID 26344197]; PTMS (BioGRID) [PMID 24981860]; RAB10 (BioGRID) [PMID 26344197]; RAB4A (BioGRID) [PMID 37232246].
TKT interacts with RAF1 (BioGRID) [PMID 36244648]; RBM39 (BioGRID) [PMID 28302793]; RBM8A (BioGRID) [PMID 24981860]; RDX (BioGRID) [PMID 26344197]; RECQL4 (BioGRID) [PMID 29229926]; RIPK4 (IntAct/BioGRID) [PMID 32707033]; RNF214 (BioGRID) [PMID 33961781]; RPE (BioGRID) [PMID 26344197]; RPIA (BioGRID) [PMID 26344197]; RPTOR (BioGRID) [PMID 25940091]; RSU1 (BioGRID) [PMID 26344197]; RUNX1 (BioGRID) [PMID 28533407]; SAR1B (BioGRID) [PMID 35271311]; SCYL2 (BioGRID) [PMID 26344197]; SDHA (IntAct/BioGRID) [PMID 29128334]; SERPINB5 (BioGRID) [PMID 11788595]; SF1 (BioGRID) [PMID 26344197]; SLC16A11 (IntAct) [PMID 28666119]; SLC2A9 (BioGRID) [PMID 26344197]; SMARCB1 (IntAct) [PMID 30108113]; SMG8 (IntAct/BioGRID) [PMID 28514442, 33961781]; SNRNP40 (BioGRID) [PMID 37689310]; SNX3 (BioGRID) [PMID 35831314]; SOAT1 (IntAct/BioGRID) [PMID 29128334]; SOD1 (IntAct/BioGRID) [PMID 24981860, 26344197, 29128334].
TKT interacts with SOD2 (BioGRID) [PMID 26344197]; SOX2 (BioGRID) [PMID 34732716]; SPC25 (IntAct/BioGRID) [PMID 28514442]; SPR (BioGRID) [PMID 26344197]; SQSTM1 (BioGRID) [PMID 14702098]; SRI (BioGRID) [PMID 26344197]; STAT4 (BioGRID) [PMID 26344197]; STAU1 (BioGRID) [PMID 36232890]; STIL (IntAct/BioGRID) [PMID 28514442, 33961781]; STIP1 (BioGRID) [PMID 26344197]; STMN1 (BioGRID) [PMID 24981860]; SUMO2 (BioGRID) [PMID 24981860]; TAGLN2 (BioGRID) [PMID 26344197]; TAGLN3 (BioGRID) [PMID 26344197]; TALDO1 (BioGRID) [PMID 22939629, 26344197]; TBC1D4 (IntAct/BioGRID) [PMID 28514442]; TBL1X (IntAct/BioGRID) [PMID 28514442]; TERF1 (IntAct/BioGRID) [PMID 21044950]; TES (BioGRID) [PMID 28378594]; TFCP2 (BioGRID) [PMID 31501420]; TIGAR (BioGRID) [PMID 26344197]; TIPARP (BioGRID) [PMID 35439318]; TNFRSF10D (IntAct) [PMID 17353931]; TP53 (BioGRID) [PMID 32807901]; TPI1 (BioGRID) [PMID 22939629, 26344197].
TKT interacts with TPM3 (BioGRID) [PMID 24981860]; TRAPPC8 (IntAct/BioGRID) [PMID 28514442, 33961781]; TRIM24 (IntAct/BioGRID) [PMID 24981860]; TRIM32 (IntAct/BioGRID) [PMID 28514442, 33961781]; TRIM33 (BioGRID) [PMID 36261009]; TRIM67 (BioGRID) [PMID 36215168]; TUBA1B (BioGRID) [PMID 33961781]; TUBA4A (IntAct/BioGRID) [PMID 28514442]; U2AF2 (BioGRID) [PMID 26641092]; UBE2D1 (BioGRID) [PMID 22939629]; UBE2I (BioGRID) [PMID 22939629]; UBE2M (BioGRID) [PMID 28581483]; UFC1 (BioGRID) [PMID 22939629]; UFM1 (BioGRID) [PMID 22939629, 26344197]; UGDH (BioGRID) [PMID 22939629]; USP11 (BioGRID) [PMID 33567341]; VAPA (BioGRID) [PMID 26344197]; VCP (BioGRID) [PMID 26344197]; VDAC1 (IntAct/BioGRID) [PMID 29128334]; VDAC3 (BioGRID) [PMID 22939629]; VHL (IntAct) [PMID 17353931]; VIRMA (BioGRID) [PMID 29507755]; WDR1 (BioGRID) [PMID 26344197]; WDR19 (IntAct/BioGRID) [PMID 28514442, 33961781]; WDR41 (IntAct/BioGRID) [PMID 28514442, 33961781].
TKT interacts with WDR5 (BioGRID) [PMID 33022573]; WDR54 (IntAct/BioGRID) [PMID 28514442, 33961781]; XRCC6 (BioGRID) [PMID 26344197]; YAP1 (BioGRID) [PMID 31501420]; YKT6 (BioGRID) [PMID 26344197]; YWHAB (BioGRID) [PMID 24981860]; YWHAZ (IntAct/BioGRID) [PMID 15161933, 31536960]; ZFP36L2 (BioGRID) [PMID 29449217]; ZNF330 (BioGRID) [PMID 34079125]; ZNF598 (BioGRID) [PMID 28685749]; ZNRD2 (BioGRID) [PMID 22939629]; ZRANB1 (BioGRID) [PMID 35944360].